Organism: Rattus norvegicus
Source: PathWhiz, Enrichment Map gene sets
Note: members projected from human orthologs

Genes (61):
- Rpl15 (ribosomal protein L15)
- Rps16l1 (ribosomal protein S16 like 1)
- Rps3 (ribosomal protein S3)
- Rplp2 (ribosomal protein lateral stalk subunit P2)
- Rps12 (ribosomal protein S12)
- Rpl19 (ribosomal protein L19)
- LOC100360522 (ribosomal protein P1-like)
- Rpl28 (ribosomal protein L28)
- Rps27 (ribosomal protein S27)
- Rpl18a (ribosomal protein L18A)
- Uba52 (ubiquitin A-52 residue ribosomal protein fusion product 1)
- Eprs1 (glutamyl-prolyl-tRNA synthetase 1)
- Rpl7 (ribosomal protein L7)
- Rpl22 (ribosomal protein L22)
- Rpl8l1 (ribosomal protein L8 like 1)
- Rps17l2 (ribosomal protein S17 like 2)
- Rps10 (ribosomal protein S10)
- Rpl35a (ribosomal protein L35A)
- Rpl32 (ribosomal protein L32)
- Rpl13 (ribosomal protein L13)
- Rpl34 (ribosomal protein L34)
- Rpl35 (ribosomal protein L35)
- Rps5 (ribosomal protein S5)
- Fau (FAU ubiquitin like and ribosomal protein S30 fusion)
- Rps6 (ribosomal protein S6)
- Rpl10 (ribosomal protein L10)
- Rpl37 (ribosomal protein L37)
- Rps18l1 (ribosomal protein S18-like 1)
- Rpl17 (ribosomal protein L17)
- Rpl4 (ribosomal protein L4)
- Rps8 (ribosomal protein S8)
- Rpl26 (ribosomal protein L26)
- Rps20l2 (ribosomal protein S20 like 2)
- Rps14 (ribosomal protein S14)
- Rpl31 (ribosomal protein L31)
- Rpl18 (ribosomal protein L18)
- Rps23 (ribosomal protein S23)
- Rps3a (ribosomal protein S3a)
- Rpl27 (ribosomal protein L27)
- Rpl13a (ribosomal protein L13A)
- Rpl23 (ribosomal protein L23)
- Rpl11 (ribosomal protein L11)
- Rps11 (ribosomal protein S11)
- Rack1 (receptor for activated C kinase 1)
- Rps19 (ribosomal protein S19)
- Rpl39 (ribosomal protein L39)
- Rps29 (ribosomal protein S29)
- Rpsa (ribosomal protein SA)
- Rpl23a (ribosomal protein L23A)
- Rps2 (ribosomal protein S2)
- Rps7 (ribosomal protein S7)
- Rpl24 (ribosomal protein L24)
- Rpl30 (ribosomal protein L30)
- Rps15a (ribosomal protein S15a)
- Rps25 (ribosomal protein s25)
- Rpl27a (ribosomal protein L27A)
- Rps21 (ribosomal protein S21)
- Rplp0 (ribosomal protein lateral stalk subunit P0)
- Rpl14 (ribosomal protein L14)
- Rps26 (ribosomal protein S26)
- Rpl3 (ribosomal protein L3)

Pathway: Protein Synthesis: Glutamic Acid
Identifier: PW112922
